microRNA set: AGACCAU
Species: Gallus gallus
Database: miEAA, miRBase Seed family mature

microRNAs (1):
- gga-miR-15c-3p
